Set: PMC3093193__F2
Species: Homo sapiens
Database: Harmonizome dataset PFOCR Pathway Figure Associations 2024
Description: Update on the regulation of mammalian melanocyte function and skin pigmentation (Pathway Figure Optical Character Recognition, )
Study: PMC3093193
Link: https://pfocr.wikipathways.org/figures/PMC3093193__F2.html
Set type: pathway
Association: protein-pathway associations extracted from figures in published literature
Measurement: association by literature curation

Genes (15):
- POMC (proopiomelanocortin)
- NRG1 (neuregulin 1)
- DCT (dopachrome tautomerase)
- MITF (melanocyte inducing transcription factor)
- SOX9 (SRY-box transcription factor 9)
- EDNRB (endothelin receptor type B)
- HGF (hepatocyte growth factor)
- MC1R (melanocortin 1 receptor)
- NGF (nerve growth factor)
- NGFR (nerve growth factor receptor)
- GSN (gelsolin)
- TYRP1 (tyrosinase related protein 1)
- KIT (KIT proto-oncogene, receptor tyrosine kinase)
- EDN1 (endothelin 1)
- EDN3 (endothelin 3)
